# SPso3R

Organism: Caenorhabditis elegans
Source: Alliance of Genome Resources curated wild-type expression

Socket of male copulatory spicule

Genes expressed here (1):
- dbl-1 (Protein dbl-1): (Nematoda Life Stage, in situ reporter) PMID:9847238

Identifier: WBbt:0004952
Parent terms: is a SPsoR
